PMC9077142-JEV2-11-e12218-s003.xlsx-Sheet1-143 Genes That Both Existed In M2 sEVs Vs M2-NC Up Group And M2 sEVs-NT5EKO Vs M2 sEVs Down Group
Homo sapiens, Enrichr library Rummagene signatures

Study: PMC9077142
Set type: gene sets mined from supplementary tables of open-access papers
Resource: https://rummagene.com/

Labelled up (141):
IL33 COL7A1 STAC2 IL1B SARDH OCSTAMP ZBTB7C SOX4 BIRC3 LRRC8A TGFB3 GAL CFLAR RGS14 CDH2 ATP2B2 OTUD7B MYO1B CACNA1E ITGA6 SIM1 CYP27B1 UGDH SLC16A2 HS3ST3B1
IL1RN PPARGC1B IER3 CCL20 LMO4 PLCL1 SLC4A8 LPL IL1R1 ECRG4 KCNA2 TNFRSF12A NANOS1 WNT5B CXCL2 IQGAP2 KALRN ALCAM MATK MAMLD1 FBXO32 ITGB3 SRSF12 MREG PPM1H
SEC14L2 SPRED3 NAF1 SYT12 CHIT1 SLC28A3 ATP1B4 TBX3 CARNS1 CDH22 RAB11FIP4 CXADR NDRG2 ABCB1 PHLDB1 SLC39A14 RASGRP1 INHBA TFPI2 SLC13A3 NPR1 TRAF1 FRMD4A ADAMTS8 CCL7
CD52 LY96 CXCR5 COL4A1 EHF NRG1 CYP19A1 EBF1 CD274 UCN2 SLC5A3 MMP7 RCAN2 CDH23 SLC30A3 IL7R RRAD HECTD2 SLC4A7 PHLDA1 CTSW NT5E BHLHE41 MYO10 ITGB7
CXCL3 PMEPA1 IL6 VEGFC CAV1 SYP CXCL1 STRA6 SLC29A3 STUM SEMA3C NES WNT5A COL4A2 EGR1 IL10 CALCOCO1 MYLK ZNF804A SLC1A3 GLDN CNKSR3 S1PR3 LIF DIRAS2
ERG CD44 SLC7A2 DUSP6 CCL8 SNCB MROH9 PCDH11Y ADGRG1 SSBP3 PCDH11X DUSP5 TNIK RASGEF1B SLC41A2 PAQR5
